Disease: Aniridia 2
Species: Homo sapiens
Database: Rat Genome Database disease ontology annotations
Identifier: DOID:9003911
Synonyms: AN2; ELP4-RELATED CONDITION
Parent terms: is a aniridia
Evidence codes: IAGP association of genotype and phenotype

Genes annotated directly (1):
- ELP4 (elongator acetyltransferase complex subunit 4): IAGP from OMIM; IAGP from ClinVar PMID:25741868; IAGP from ClinVar PMID:28492532
